Terf1 (telomeric repeat binding factor 1)
Mus musculus, TransmiR v3, ChIP-seq

Level 1: binding at a predicted promoter (3):
mmu-mir-101c, mmu-mir-5119, mmu-mir-6236
